Organism: Homo sapiens
Source: Gene Ontology annotations
Aspect: biological process
Evidence codes: IEA electronic annotation

Genes annotated directly: involved in, IEA (19):
BRD1 CYP1A1 FAAH FOS GAL GLTP GOT1 GPI LRP11 MYRF PENK PITX3 PPP1R9B REN SOD2 TFF1 TGFB1 UCN3 UGT8

Further genes annotated to more specific terms (3):
- FOXO4 (forkhead box O4)
- FOXO3 (forkhead box O3)
- MDM2 (MDM2 proto-oncogene)

GO term: response to immobilization stress
Any process that results in a change in state or activity of a cell or an organism (in terms of movement, secretion, enzyme production, gene expression, etc.) as a result of being rendered immobile.
Identifier: GO:0035902
Synonyms: response to immobilisation stress
Parent terms: is a response to stress
Child terms with annotated genes: response to water-immersion restraint stress (3)
